microRNA set: RP11-395G23.3
Species: Homo sapiens
Database: miEAA, NPInter mature

microRNAs (24):
- hsa-miR-106a-3p
- hsa-miR-129-5p
- hsa-miR-132-3p
- hsa-miR-138-2-3p
- hsa-miR-184
- hsa-miR-188-3p
- hsa-miR-18a-3p
- hsa-miR-18b-5p
- hsa-miR-204-3p
- hsa-miR-205-5p
- hsa-miR-211-3p
- hsa-miR-212-5p
- hsa-miR-296-3p
- hsa-miR-320b
- hsa-miR-320c
- hsa-miR-320d
- hsa-miR-4429
- hsa-miR-4735-5p
- hsa-miR-520d-5p
- hsa-miR-532-3p
- hsa-miR-582-3p
- hsa-miR-665
- hsa-miR-670-5p
- hsa-miR-6866-3p
